PMC11244912-media-3.xlsx-Sheet2-ESR1_mutation_E2_Co-Down_ESR1
Homo sapiens, Harmonizome dataset Rummagene Transcription Factor Associations 2026

Study: PMC11244912
Set type: transcription factor
Association: gene-transcription factor associations from automated text-mining of biomedical literature
Measurement: association by text-mining

Genes (112):
- ABLIM3 (actin binding LIM protein family member 3)
- ACOX1 (acyl-CoA oxidase 1)
- ANKMY2 (ankyrin repeat and MYND domain containing 2)
- ARID5B (AT-rich interaction domain 5B)
- ARL4A (ARF like GTPase 4A)
- ATP2B1 (ATPase plasma membrane Ca2+ transporting 1)
- ATP8A1 (ATPase phospholipid transporting 8A1)
- BAMBI (BMP and activin membrane bound inhibitor)
- BASP1 (brain abundant membrane attached signal protein 1)
- BCAR3 (BCAR3 adaptor protein, NSP family member)
- BCAS1 (brain enriched myelin associated protein 1)
- BTG1 (BTG anti-proliferation factor 1)
- CAB39 (calcium binding protein 39)
- CAMK2N1 (calcium/calmodulin dependent protein kinase II inhibitor 1)
- CAPN13 (calpain 13)
- CAPN9 (calpain 9)
- CD55 (CD55 molecule (Cromer blood group))
- CDC50A (cell division cycle 50 P4-ATPase accessory subunit A)
- CDKL5 (cyclin dependent kinase like 5)
- CITED2 (Cbp/p300 interacting transactivator with ED-rich tail 2)
- COMT (catechol-O-methyltransferase)
- CREB3L4 (cAMP responsive element binding protein 3 like 4)
- CREBRF (CREB3 regulatory factor)
- CXCR4 (C-X-C motif chemokine receptor 4)
- CYP4B1 (cytochrome P450 family 4 subfamily B member 1)
- DDIT4 (DNA damage inducible transcript 4)
- DOCK11 (dedicator of cytokinesis 11)
- EFEMP1 (EGF-like fibulin extracellular matrix protein 1)
- EGLN3 (egl-9 family hypoxia inducible factor 3)
- ENC1 (ectodermal-neural cortex 1)
- EPB41L4A (erythrocyte membrane protein band 4.1 like 4A)
- EPS8L1 (EPS8 signaling adaptor L1)
- ERMP1 (endoplasmic reticulum metallopeptidase 1)
- FAM107B (family with sequence similarity 107 member B)
- FAM110C (family with sequence similarity 110 member C)
- FAM13A (family with sequence similarity 13 member A)
- FNBP1L (formin binding protein 1 like)
- FUT9 (fucosyltransferase 9)
- GALNT10 (polypeptide N-acetylgalactosaminyltransferase 10)
- GRHL3 (grainyhead like transcription factor 3)
- HCAR1 (hydroxycarboxylic acid receptor 1)
- HILPDA (hypoxia inducible lipid droplet associated)
- HOPX (HOP homeobox)
- IGDCC3 (immunoglobulin superfamily DCC subclass member 3)
- IGFBP3 (insulin like growth factor binding protein 3)
- IL1R1 (interleukin 1 receptor type 1)
- INSIG2 (insulin induced gene 2)
- KIAA1217 (KIAA1217)
- KIFC3 (kinesin family member C3)
- KLHDC7A (kelch domain containing 7A)
- KLHL24 (kelch like family member 24)
- KRT7 (keratin 7)
- KRT81 (keratin 81)
- KRT86 (keratin 86)
- LHFPL2 (LHFPL tetraspan subfamily member 2)
- LIMA1 (LIM domain and actin binding 1)
- LIMCH1 (LIM and calponin homology domains 1)
- LIN7A (lin-7 cell polarity scaffold A)
- LIPH (lipase H)
- LMO3 (LIM domain only 3)
- LYPD6B (LY6/PLAUR domain containing 6B)
- MARCKS (myristoylated alanine rich protein kinase C substrate)
- MB (myoglobin)
- MBOAT2 (membrane bound glycerophospholipid O-acyltransferase 2)
- MISP (mitotic spindle positioning)
- MYO1B (myosin IB)
- NDRG1 (N-myc downstream regulated 1)
- NECTIN4 (nectin cell adhesion molecule 4)
- NPHP3 (nephrocystin 3)
- NR3C1 (nuclear receptor subfamily 3 group C member 1)
- NTN4 (netrin 4)
- NUDT7 (nudix hydrolase 7)
- PBLD (phenazine biosynthesis like protein domain containing)
- PCDH1 (protocadherin 1)
- PIK3IP1 (phosphoinositide-3-kinase interacting protein 1)
- PPFIBP2 (PPFIB scaffold protein 2)
- PPL (periplakin)
- PPT1 (palmitoyl-protein thioesterase 1)
- PRKCH (protein kinase C eta)
- PROM2 (prominin 2)
- PSD4 (pleckstrin and Sec7 domain containing 4)
- RAB20 (RAB20, member RAS oncogene family)
- RAB27B (RAB27B, member RAS oncogene family)
- RAB3D (RAB3D, member RAS oncogene family)
- RIN2 (Ras and Rab interactor 2)
- RND3 (Rho family GTPase 3)
- RNF144B (ring finger protein 144B)
- RNF39 (ring finger protein 39)
- RNF43 (ring finger protein 43)
- RPRM (reprimo, TP53 dependent G2 arrest mediator homolog)
- S1PR3 (sphingosine-1-phosphate receptor 3)
- SGCG (sarcoglycan gamma)
- SH2D4A (SH2 domain containing 4A)
- SLC16A5 (solute carrier family 16 member 5)
- SLC2A10 (solute carrier family 2 member 10)
- SOX2 (SRY-box transcription factor 2)
- SPRY1 (sprouty RTK signaling antagonist 1)
- SQOR (sulfide quinone oxidoreductase)
- TACSTD2 (tumor associated calcium signal transducer 2)
- TM4SF1 (transmembrane 4 L six family member 1)
- TMEM45B (transmembrane protein 45B)
- TNFRSF11B (TNF receptor superfamily member 11b)
- TNS3 (tensin 3)
- TRAM2 (translocation associated membrane protein 2)
- TSPAN1 (tetraspanin 1)
- TSPAN12 (tetraspanin 12)
- TTC9 (tetratricopeptide repeat domain 9)
- UPK1A (uroplakin 1A)
- VEGFC (vascular endothelial growth factor C)
- VGLL1 (vestigial like family member 1)
- VTCN1 (V-set domain containing T cell activation inhibitor 1)
- ZNF704 (zinc finger protein 704)
